DEPDC7
Homo sapiens, Enrichr library Enrichr Submissions TF-Gene Coocurrence

Set type: genes that most often occur with a transcription factor in gene lists submitted by users
Resource: http://amp.pharm.mssm.edu/Enrichr

Genes (299):
ABCA1, ABCB1, ADAMTS1, ADM, ADRB2, AKAP12, ALDH1A1, ANGPTL4, ANLN, ANXA1, ANXA3, APOE, ARL4C, ARRDC3, ARRDC4, ASNS, ASPM, ASS1, ATF3, ATP1B1, AURKA, AURKB, BAMBI, BASP1, BHLHE40,
BIRC3, BIRC5, BMP2, BTG2, C3, CA2, CAV1, CAVIN2, CCL2, CCN1, CCN2, CCNA2, CCNB1, CCND1, CCNE2, CD36, CD44, CD55, CD82, CD9, CDC20, CDCA7, CDH1, CDK1, CDKN1A,
CEBPD, CELSR1, CENPE, CEP55, CFH, CHAC1, CHEK2, CITED2, CLDN1, CLU, COL18A1, COL1A1, COL3A1, COL5A1, COL5A2, COLEC11, CPA4, CRIM1, CRYAB, CSRP2, CSTB, CTDSP2, CTSC, CXCL10, CXCL12,
CXCL2, CXCR4, CYP1B1, DDIT4, DDR2, DHCR24, DHRS3, DLC1, DLGAP5, DSP, DUSP1, DUSP4, DUSP5, DUSP6, EDN1, EFEMP1, EFNA1, EGR1, EGR2, EMP1, ENC1, ENPP1, ENPP2, EPHA2, EPS8,
ERRFI1, F3, FABP5, FADS1, FANCA, FBXO32, FHL2, FKBP5, FLNB, FMO4, FN1, FOS, FOSB, FRMD6, FSCN1, FST, FZD9, G0S2, GADD45A, GADD45B, GATM, GBP2, GCH1, GDF15, GEM,
GJB2, GLUL, GPAT3, GPNMB, GPX3, HBEGF, HECA, HMMR, HMOX1, HOOK1, HOOK2, HPGD, HSPA2, HSPB1, ICAM1, ID1, ID2, ID3, IER3, IFI44, IFIT1, IFIT2, IFIT3, IFITM3, IGFBP2,
IGFBP3, IGFBP6, IL1B, IL33, IL6, INHBA, INSIG1, ISG15, ITGA6, ITGB8, ITM2C, JAG1, JUN, JUNB, JUP, KIF11, KLF4, KLF6, KRT18, LAMB3, LCN2, LGALS3, LGALS3BP, LGALSL, LIFR,
LIMA1, LMO7, LOXL2, LPAR1, LPIN1, LPL, LRIG1, MAD2L1, MAFB, MATN2, MCAM, MEST, MFSD2A, MGLL, MKI67, MLF2, MME, MRTFA, MT2A, MYC, NABP1, NCOA3, NDRG1, NFIL3, NFKBIZ,
NIBAN1, NNMT, NPPC, NQO1, NR4A1, NRP1, NT5E, NUAK1, NUF2, OASL, PAEP, PBK, PCDHB16, PDGFC, PDK4, PDPK1, PGF, PHLDA1, PIGU, PKN1, PLA2G4A, PLA2G7, PLAC8, PLAT, PLAU,
PLAUR, PLIN2, PLK2, PLOD2, PLPP3, PMAIP1, PMEPA1, POLR1G, POLR2D, POPDC1, PRG2, PRKCSH, PRNP, PRSS23, PSAT1, PTGS2, PTP4A3, PXDN, RGS2, RHOB, RHOU, RND3, RNF128, RRM2, RSAD2,
S100A10, SAT1, SDC1, SDC4, SELENOP, SERPINB8, SERPINE1, SERPINE2, SGK1, SGK3, SLC16A1, SLC27A2, SLC2A1, SLC40A1, SLC7A11, SLC7A5, SMIM29, SOAT2, SOCS2, SOCS3, SPARC, SPP1, SULF2, TAGLN, TENT5A,
TENT5C, TGFBI, TGFBR3, TGM2, THBS1, THBS2, TIMP3, TINAGL1, TM4SF1, TNC, TNFAIP6, TNFRSF12A, TNFRSF21, TOP2A, TSC22D3, TTK, TUBB2A, TXNIP, UBE2C, UBE2T, VCAN, VIM, VSIG2, ZFP36
